# PLK2 (polo like kinase 2)

Organism: Homo sapiens
Source: KEA3, GTEx.coexp library
Content: genes co-expressed with the kinase across GTEx samples

Co-expressed genes (300):
LINC01616, DSC3, NDFIP2, PTPN13, ARHGAP32, AADACL2, EXOC6B, HYAL2, NECTIN4, LTB4R2, RHOV, CELSR2, GJB5, FAM43A, LINC02260, GSDMC, EFNB3, SPPL3, RARG, JAG2, H3-3B, PEAK1, AKAP5, NKX1-2, IL20RB,
FAM237A, KLK7, SCN11A, SH3BP2, VANGL2, NOS3, PPP1R13L, PLPPR4, TNFAIP1, TFAP2A, BICD2, NCDN, PLA2G4E, CD1A, KRT80, CELSR1, PLEKHA1, TP53AIP1, ARL15, POU3F1, LRIT2, CTNNBIP1, DLL1, SLC9A5, MAP3K1,
LYPD5, PLA2G3, FBXL16, TINCR, BHLHE40, RASSF10, GPR87, SP9, CYP27C1, PTPN5, ARAP2, LRTM2, SACK1B, LRRC7, PIK3C2B, LPAR6, GRHL1, PDE2A, VAV3, PDLIM2, COL7A1, TP63, WNT10B, EGR3, STAB2,
DACT2, VCAM1, ARL4D, RIN1, PLD2, KLK5, BCL11A, FRMD8, MINK1, EFNB2, STIM2, TLX1NB, FSCN1, DRD1, ELOVL4, SLC39A2, PLEKHN1, OR5AK2, DLX5, NOX5, FBXW7, NETO1, CD207, KLC3, SACK1C,
ITGA6, DSC1, KREMEN2, HOPX, LINC01748, LINC01551, KLK8, SERPINB7, LIPK, ETV3, ITGB4, BNIPL, SOX21-AS1, CELF2-DT, LYPD3, RELCH, PERP, ZNF750, SESN3, PLA2G4E-AS1, NTN4, EFNB1, TNFRSF19, ABCA12, ROBO1,
RDH12, WDR47, EFNA5, L3MBTL4, ADAM15, LGALS7, LINC02461, ALDH3B2, JUP, LINC00640, ADGRF4, SEMA5B, PGLYRP4, DMKN, KLF8, BCL11B, DCT, CAPNS2, ABHD12B, PGLYRP3, KLF5, IRX2, SOX7, MAGI1-IT1, PKP3,
SDR9C7, SERTAD4, DLX6, ACKR5, GJB3, FOXN1, WNT7B, PKP1, COL17A1, SDR16C5, SBSN, SIK1, FGFR3, KCNJ4, CDH3, EFS, SFN, CXCL14, SERPINB5, HSPA12B, LZTS1, PDE1B, MAF, YWHAZ, RCC2,
GRIN2B, KRT14, RAB11A, DGKB, CHRM1, RAB14, IL36RN, JUN, KCNH4, SDC1, RIN2, ZFP36L1, SDR42E1, KRT17, HTR6, DYNLL1, SOX21, PLEKHG1, HPCA, ATP13A5, DSP, SPIC, SEMA3F, LINC01470, RASGEF1B,
SOX15, KLF4, LTB4R, MAFB, EPHX3, TLX1, GPR6, RAPGEFL1, MIDEAS, KRT5, PITPNM3, TRIM29, KRT1, WNT3, EFNA3, DUSP7, EGFL7, TRPV3, LDB2, TANC1, DSG1, CRACDL, LAMA3, LINC02138, CD5L,
LAMP5, CDHR1, PARD6G, EXOC3L1, PCDH17, RAB38, PRRG3, HRAS, GATA3, BAIAP2, TFAP2C, GABRA4, CX3CL1, ELMOD1, CAMKV, WNT16, SLC10A6, GDPD2, IRF6, KAZN, C6orf141, NECTIN1, ICAM5, CCM2L, THSD1,
LINC02595, LRATD1, CARD14, TMEM74B, MIR205HG, ANO3, ISLR2, RGL1, PRICKLE1, TMEM26, LINC01537, TMEM45A, EPHB6, IL34, IRX5, CLEC2A, CERS3, CXADR, ETS2, ARHGEF4, GAL3ST4, SLC16A14, PDZD2, CDK17, KCTD1,
CLDN1, POU2F3, OVOL1-AS1, LRRTM1, RGS12, KRT10, ALS2CL, ROBO4, IRX3, IGSF3, CLCA2, CAMK1G, CHRM4, MTHFD2P1, HES1, PAK6, SH2D5, PCDH8, IRX4, NGEF, IQANK1, FRMD4B, NIPAL4, GDPD5, HNRNPA1P33
